Organism: Homo sapiens
Source: miEAA, miRTarBase mature

microRNAs (26):
hsa-miR-1197, hsa-miR-1233-5p, hsa-miR-140-3p, hsa-miR-186-3p, hsa-miR-20a-3p, hsa-miR-29a-3p, hsa-miR-29b-3p, hsa-miR-29c-3p, hsa-miR-3664-3p, hsa-miR-376a-5p, hsa-miR-3934-3p, hsa-miR-4265, hsa-miR-4296, hsa-miR-4322, hsa-miR-4436a, hsa-miR-4648, hsa-miR-4654, hsa-miR-4759, hsa-miR-4769-5p, hsa-miR-5000-3p, hsa-miR-505-3p, hsa-miR-607, hsa-miR-6759-5p, hsa-miR-6778-5p, hsa-miR-6796-5p,
hsa-miR-6875-3p

microRNA set: AMFR
